Organism: Homo sapiens
Source: PanelApp Australia gene panels (green: diagnostic grade; amber: borderline; red: low evidence)

Genes on the panel (45):
- ADA2 (adenosine deaminase 2): green, (biallelic; Disorders of purine metabolism; Deficiency of adenosine deaminase 2 MONDO:0100317) PMID:24552284 PMID:35095905
- SLC2A9 (solute carrier family 2 member 9): green, (biallelic; hereditary renal hypouricemia MONDO:0009071; Disorders of purine metabolism) PMID:19926891 PMID:19026395
- RNASEH2B (ribonuclease H2 subunit B): green, (biallelic; Disorders of ectonucleotide and nucleic acid metabolism; Aicardi-Goutieres syndrome MONDO:0018866) PMID:33307271 PMID:29239743
- ADSL (adenylosuccinate lyase): green, (biallelic; disorder of purine metabolism; Adenylosuccinase deficiency MIM#103050) PMID:1302001 PMID:22180458
- AICDA (activation induced cytidine deaminase): green, (biallelic; hyper-IgM syndrome type 2 MONDO:0011528; Disorders of ectonucleotide and nucleic acid metabolism) PMID:10373455 PMID:21700883
- SLC22A12 (solute carrier family 22 member 12): green, (biallelic; hereditary renal hypouricemia MONDO:0009071; Disorders of purine metabolism) PMID:14655203 PMID:26821810
- DPYD (dihydropyrimidine dehydrogenase): green, (biallelic; Dihydropyrimidine dehydrogenase deficiency MONDO:0010130; Disorders of pyrimidine metabolism) PMID:8051923 PMID:29152729
- XDH (xanthine dehydrogenase): green, (biallelic; xanthinuria type I MONDO:0010209; Disorders of purine metabolism) PMID:32071838 PMID:29723117
- OAS1 (2'-5'-oligoadenylate synthetase 1): green, (monoallelic; Disorders of ectonucleotide and nucleic acid metabolism; pulmonary alveolar proteinosis with hypogammaglobulinemia MONDO:0020840) PMID:29455859 PMID:34145065
- HPRT1 (hypoxanthine phosphoribosyltransferase 1): green, (x-linked; Lesch-Nyhan syndrome MONDO:0010298; Disorders of purine metabolism) PMID:2928313 PMID:23975452
- NT5C3A (5'-nucleotidase, cytosolic IIIA): green, (biallelic; disorder of pyrimidine metabolism; Anemia, hemolytic, due to UMPH1 deficiency MIM#266120) PMID:11369620
- AK1 (adenylate kinase 1): green, (biallelic; hemolytic anemia due to adenylate kinase deficiency MONDO:0012967; Disorders of purine metabolism) PMID:2542324 PMID:34321014
- RNASEH2C (ribonuclease H2 subunit C): green, (biallelic; Disorders of ectonucleotide and nucleic acid metabolism; Aicardi-Goutieres syndrome MONDO:0018866) PMID:24183309 PMID:23322642
- SLC29A1 (solute carrier family 29 member 1 (Augustine blood group)): red, (biallelic; Disorders of ectonucleotide and nucleic acid metabolism; Equilibrative nucleoside transporter 1 deficiency MONDO:0019052) PMID:35955904 PMID:25896650
- PRPS1 (phosphoribosyl pyrophosphate synthetase 1): green, (x-linked; PRPS1 deficiency disorder MONDO:0100061; Disorders of purine metabolism) PMID:20380929 PMID:17701900
- ABCC6 (ATP binding cassette subfamily C member 6): green, (biallelic) PMID:28102862 PMID:11536079
- RNASEH2A (ribonuclease H2 subunit A): green, (biallelic; Disorders of ectonucleotide and nucleic acid metabolism; Aicardi-Goutieres syndrome MONDO:0018866) PMID:25604658 PMID:23592335
- AGXT2 (alanine--glyoxylate aminotransferase 2): red, (biallelic; Beta-aminoisobutyric acid, urinary excretion of MIM#210100) PMID:21572414
- NT5E (5'-nucleotidase ecto): green, (biallelic; Disorders of ectonucleotide and nucleic acid metabolism; hereditary arterial and articular multiple calcification syndrome MONDO:0008895) PMID:21288095
- UPB1 (beta-ureidopropionase 1): green, (biallelic; Beta-ureidopropionase deficiency MONDO:0013164; Disorders of pyrimidine metabolism) PMID:24526388 PMID:1796483
- PNP (purine nucleoside phosphorylase): green, (biallelic; Immunodeficiency due to purine nucleoside phosphorylase deficiency, MIM# 613179; Disorders of purine metabolism) PMID:1384322 PMID:11453975
- ADAR (adenosine deaminase RNA specific): green, (biallelic; Disorders of ectonucleotide and nucleic acid metabolism; Aicardi-Goutieres syndrome MONDO:0018866) PMID:29221912 PMID:23001123
- SLC29A3 (solute carrier family 29 member 3): green, (biallelic; Disorders of ectonucleotide and nucleic acid metabolism; H syndrome MONDO:0011273) PMID:22238637 PMID:18940313
- TREX1 (three prime repair exonuclease 1): green, (both monoallelic and biallelic; Disorder of nucleotide metabolism; Aicardi-Goutieres syndrome 1, dominant and recessive, MIM# 225750) PMID:21937424 PMID:17357087
- CAD (carbamoyl-phosphate synthetase 2, aspartate transcarbamylase, and dihydroorotase): green, (biallelic; Epileptic encephalopathy, early infantile, 50, MIM# 616457) PMID:25678555 PMID:29884839
- AMPD3 (adenosine monophosphate deaminase 3): red, (biallelic; adenosine monophosphate deaminase deficiency MONDO:0013028) PMID:8004104 PMID:24940686
- DHODH (dihydroorotate dehydrogenase (quinone)): green, (biallelic; Miller syndrome MIM#263750; Disorders of pyrimidine metabolism) PMID:19915526
- AMPD2 (adenosine monophosphate deaminase 2): green, (biallelic; pontocerebellar hypoplasia type 9 MONDO:0014351; Disorders of purine metabolism) PMID:27066553 PMID:23911318
- ITPA (inosine triphosphatase): green, (biallelic; Disorders of purine metabolism; Inosine triphosphatase deficiency MIM#613850) PMID:12384777 PMID:27604308
- SAMHD1 (SAM and HD domain containing deoxynucleoside triphosphate triphosphohydrolase 1): green, (biallelic; Disorders of mitochondrial nucleotide pool maintenance; Aicardi-Goutieres syndrome MONDO:0018866) PMID:33307271 PMID:21102625
- ENPP1 (ectonucleotide pyrophosphatase/phosphodiesterase 1): green, (both monoallelic and biallelic; Cole disease, MIM# 615522; Hypophosphatemic rickets, autosomal recessive, 2, MIM# 613312) PMID:20016754 PMID:12881724
- APRT (adenine phosphoribosyltransferase): green, (biallelic; adenine phosphoribosyltransferase deficiency MONDO:0013869; Disorders of purine metabolism) PMID:7915931 PMID:2227934
- ADA (adenosine deaminase): green, (biallelic; Severe combined immunodeficiency due to ADA deficiency MIM#102700; Adenosine deaminase deficiency, partial MIM#102700) PMID:3684597 PMID:3475710
- GUK1 (guanylate kinase 1): green, (biallelic; Mitochondrial DNA depletion syndrome 21, MIM# 621071) PMID:39230499
- AMPD1 (adenosine monophosphate deaminase 1): red, (biallelic; adenosine monophosphate deaminase deficiency MONDO:0013028) PMID:27296017 PMID:21343608
- DPYS (dihydropyrimidinase): green, (biallelic; Dihydropyrimidinuria MONDO:0009111; Disorders of pyrimidine metabolism) PMID:9718352 PMID:29054612
- UMPS (uridine monophosphate synthetase): green, (biallelic; Orotic aciduria, MIM# 258900) PMID:33489760 PMID:9042911
- UNG (uracil DNA glycosylase): green, (biallelic; hyper-IgM syndrome type 5 MONDO:0011971; Disorders of ectonucleotide and nucleic acid metabolism) PMID:12958596 PMID:23585684
- PAICS (phosphoribosylaminoimidazole carboxylase and phosphoribosylaminoimidazolesuccinocarboxamide synthase): red, (biallelic; PAICS deficiency MONDO:0859003) PMID:31600779
- AK2 (adenylate kinase 2): green, (biallelic; reticular dysgenesis MONDO:0009973; Disorders of purine metabolism) PMID:19043417 PMID:19043416
- IFIH1 (interferon induced with helicase C domain 1): green, (both monoallelic and biallelic (but biallelic mutations cause a more severe disease form); Disorders of ectonucleotide and nucleic acid metabolism; Aicardi-Goutieres syndrome 7, MIM#615846) PMID:34185153 PMID:24686847
- RNASET2 (ribonuclease T2): green, (biallelic; Disorders of ectonucleotide and nucleic acid metabolism; cystic leukoencephalopathy without megalencephaly MONDO:0013058) PMID:19525954 PMID:29336640
- IMPDH1 (inosine monophosphate dehydrogenase 1): green, (monoallelic; Disorders of purine metabolism; retinitis pigmentosa MONDO:0019200) PMID:11875049 PMID:16384941
- STING1 (stimulator of interferon response cGAMP interactor 1): green, (monoallelic; STING-associated vasculopathy with onset in infancy MONDO:0014405) PMID:25029335 PMID:25401470
- TPMT (thiopurine S-methyltransferase): red, (biallelic; {Thiopurines, poor metabolism of, 1} 610460)

Panel: Nucleotide metabolism disorders
This panel contains genes that cause inborn errors of purine, pyrimidine, and nucleic acid metabolism. It is a component of the Metabolic Disorders Superpanel.
Parent terms: is a Metabolic disorders
